# fucosyltransferase activity

Organism: Homo sapiens
Source: Harmonizome dataset GO Molecular Function Annotations 2025
Set type: molecular function
Association: gene-molecular function associations from curated gene annotations
Measurement: association by literature curation

Catalysis of the transfer of a fucosyl group to an acceptor molecule, typically another carbohydrate or a lipid. (Gene Ontology, GO_0008417)

Genes (12):
- POFUT4 (protein O-fucosyltransferase 4)
- FUT9 (fucosyltransferase 9)
- FUT7 (fucosyltransferase 7)
- POFUT3 (protein O-fucosyltransferase 3)
- FUT6 (fucosyltransferase 6)
- FUT3 (fucosyltransferase 3 (Lewis blood group))
- FUT4 (fucosyltransferase 4)
- POFUT1 (protein O-fucosyltransferase 1)
- FUT8 (fucosyltransferase 8)
- FUT5 (fucosyltransferase 5)
- FUT1 (fucosyltransferase 1 (H blood group))
- FUT2 (fucosyltransferase 2 (H blood group))

Link: http://amigo.geneontology.org/amigo/term/GO:0008417
